carbohydrate derivative biosynthetic process
Xenopus laevis, Gene Ontology annotations

The chemical reactions and pathways resulting in the formation of carbohydrate derivative.

Identifier: GO:1901137
Synonyms: carbohydrate derivative anabolism; carbohydrate derivative biosynthesis; carbohydrate derivative formation; carbohydrate derivative synthesis
Parent terms: is a biosynthetic process; is a carbohydrate derivative metabolic process
Child terms with annotated genes: aminoglycan biosynthetic process (14); dolichol-linked oligosaccharide biosynthetic process (10); glycoprotein biosynthetic process (182); nucleotide-sugar biosynthetic process (19); glycolipid biosynthetic process (45); glyceraldehyde-3-phosphate biosynthetic process (1); glycerol-3-phosphate biosynthetic process (1); amino sugar biosynthetic process (3); deoxyribose phosphate biosynthetic process (9); ribose phosphate biosynthetic process (101); glycosyl compound biosynthetic process (5)
Aspect: biological process
Further genes annotated only to more specific terms: 349
Evidence codes: IEA electronic annotation

Genes annotated directly: acts upstream of or within, IEA (6):
st6galnac2.S, gfpt2.L, st3gal8.S, st6galnac2.L, uckl1b.S, uckl1.L
